Organism: Drosophila melanogaster
Source: Gene Ontology annotations
Aspect: biological process
Evidence codes: IEA electronic annotation

Genes annotated directly (1):
- crb (crumbs): involved in, IEA

Further genes annotated to more specific terms (63):
raw fkh zip Ras85D S vkg ase EcR Dad kkv wg thr sc N ac scrib da sav pim tio rho pnt mbc Pvf1 trh
Doc1 numb tsh odd pbl Ubx crn Doc3 put ecd dpp spi hth ct shn Pvr Kr fand l(1)sc byn sna svp rib barr cv-c
hbs Doc2 twi brk baz cad SPARC tkv Egfr sog insc rols Rho1

GO term: renal tubule development
The progression of the renal tubule over time from its formation to the mature form. A renal tubule is a tube that filters, re-absorbs and secretes substances to rid an organism of waste and to play a role in fluid homeostasis.
Identifier: GO:0061326
Parent terms: is a tube development; is a epithelium development; part of renal system development
Child terms with annotated genes: renal tubule morphogenesis (43); Malpighian tubule development (64)
